Epithelioid sarcoma
Homo sapiens, Enrichr library Rare Diseases GeneRIF ARCHS4 Predictions

Set type: genes associated with a disease
Resource: https://www.ncbi.nlm.nih.gov/gene/about-generif

Genes (200):
ABCC1, ABL1, ACIN1, ACTN1, ACTN4, ACTR2, ADAR, AKT1, ANAPC2, ANKRD52, AP3D1, APH1A, ARHGEF11, ARHGEF2, ASXL1, ATP13A3, ATXN1L, ATXN2L, ATXN7L3, B4GALT5, BAG6, BCL9L, BLTP2, CALR, CARM1,
CCAR2, CDC42BPB, CENPB, CHD4, CHPF2, CMTR1, CNOT1, CNOT3, CPSF7, DCAF15, DHX37, DHX38, DLST, DNM2, DOT1L, DVL3, ECE1, EEF2, EHBP1L1, EIF3B, EIF4G1, ELF4, ERF, FAM120A, FAM168B,
FBRS, FLII, FLNA, FOSL2, FUBP3, GAK, GALNT2, GANAB, GATAD2A, GCN1, GNAI2, GPR107, GTF3C1, HCFC1, HDGF, HDLBP, HIRA, HMGXB3, HNRNPL, HNRNPU, HNRNPUL1, HTT, HUWE1, IGF2R, ILF3,
INCENP, INPPL1, INTS1, IPO7, IRAK1, ISY1-RAB43, KDM2A, KDM5C, KHNYN, KHSRP, KIRREL1, KLF16, KPNB1, LAMC1, LAMP1, LASP1, LMNA, LMNB1, LMNB2, LRRC59, MAFG, MAPKAP1, MAPKAPK2, MCM3AP, MGAT1,
MMP14, MOGS, MPRIP, MSN, MYH9, MYO1C, MYO9B, MYOF, NACC1, NCOR2, NDST1, NFE2L1, NIBAN2, NOP9, NOTCH2, NPLOC4, NUP153, NUP98, OGFR, P4HB, PACSIN2, PATL1, PBX2, PCNX3, PHRF1,
PICALM, PIEZO1, PIP5K1A, PKM, PLXNB2, POLR2A, POM121, PPP6R1, PRKCSH, PRPF19, PRPF8, PRRC2A, PTBP1, RAB35, RAD23B, RAPGEF1, RAVER1, REXO1, RNF169, RPTOR, SART1, SBF1, SBNO2, SCAF1, SDF4,
SEC16A, SEC61A1, SENP3, SEPTIN9, SF1, SH3BP5L, SKI, SLC39A7, SLC4A2, SLC7A1, SMG5, SP1, SRCAP, SRRM2, STRN4, SUPT6H, SURF4, SYMPK, SZRD1, TAF15, TAOK2, TBC1D2B, TCF20, TFE3, TLN1,
TNIP1, TPM4, TRAF7, TRAPPC10, TRIM25, TRIM28, TRIO, TRIP12, TRRAP, TTYH3, U2AF2, UBE2Z, UBE3C, UBP1, UBR4, UBTF, UGGT1, UPF1, WDR1, XAB2, YBX1, ZC3H7B, ZDHHC5, ZFP91, ZNF592
